Organism: Rattus norvegicus
Source: Gene Ontology annotations
Aspect: biological process
Evidence codes: IMP mutant phenotype; ISO sequence orthology

Genes annotated directly (2):
- Cckbr (cholecystokinin B receptor): involved in, IMP PMID:17498673
- Ep300 (EP300 lysine acetyltransferase): involved in, ISO

Further genes annotated to more specific terms (47):
Adcyap1, Als2, Ankfn1, Asic1, Asic4, Atp1a2, Bcl2, Bdnf, Brinp1, Cacna1e, Comt, Dbi, Deaf1, Dpp4, Drd1, Drd4, Eif4e, Eif4g1, Esr2, Fbxl20, Gabra5, Grik2, Grin2b, Grm7, Hcrt,
Htr1a, Htr2c, Kctd16, Large1, Lypd1, Mapk8ip2, Mdk, Mecp2, Morc1, Neurod2, Npy2r, Nr2e1, Pde8b, Penk, Rps6kb1, Slc1a1, Slitrk4, Spire1, Taar4, Usp46, Vdac1, Vdac3

GO term: behavioral defense response
A behavioral response seeking to protect an organism from an perceived external threat to that organism.
Identifier: GO:0002209
Synonyms: behavioural defense response
Parent terms: is a defense response; is a behavior
Child terms with annotated genes: behavioral fear response (47)
